chromosome segregation
Gallus gallus, Gene Ontology annotations

The process in which genetic material, in the form of chromosomes, is organized into specific structures and then physically separated and apportioned to two or more sets. In eukaryotes, chromosome segregation begins with the condensation of chromosomes, includes chromosome separation, and ends when chromosomes have completed movement to the spindle poles.

Identifier: GO:0007059
Synonyms: chromosome division
Parent terms: is a cell cycle process
Child terms with annotated genes: spindle assembly (61); chromosome separation (9); nuclear chromosome segregation (150)
Aspect: biological process
Evidence codes: IBA biological aspect of ancestor; IEA electronic annotation; ISS sequence or structural similarity

Genes annotated directly (4):
- INCENP (inner centromere protein): involved in, ISS
- TOP2A (topoisomerase (DNA) II alpha): involved in, ISS
- MIS12 (MIS12, kinetochore complex component): involved in, IEA; ISS
- NDC80 (NDC80, kinetochore complex component): involved in, ISS; IEA

Genes annotated directly: involved in, IBA (14):
NAA60, PPP1R7, CENPT, CDCA2, NDE1, TLK1, LOC768589, NDEL1, BIRC5, TTK, MKI67, DLGAP5, CENPH, TOP1

Genes annotated directly: involved in, IBA; IEA (5):
CDK5RAP2, CENPW, NEK2, NEK6, TLK2

Genes annotated directly: involved in, IEA (19):
ABRAXAS2 DSN1 FIRRM PHF13 UVRAG SETDB2 BRCA1 RCC1 CENPC SOGA1 USP44 SRPK1 SPC25 CENPF CFAP100 CIAO2B CENPN KNSTRN CENPE

Genes annotated directly: involved in, IEA; IBA (4):
LOC121108481, SKA1, SKA2P1, SKA3

Further genes annotated to more specific terms (160):
A0A8V1AD62, TUBGCP3, FBXO47, CCDC66, CLASP2, MAPRE1, LOC424111, CCDC84, KIF23, CHMP2B, PIBF1, CSNK1D, LOC107057197, AAAS, DCTN2, CCDC61, A0A8V0ZMC9, LOC101747338, DIS3L2, DDB1, HDAC3, KNL1, CHMP2A, A0A8V0ZUU8, GOLGA2,
INCENPL, NUDC, ZW10, RAB24, ESPL1, KIF18A, VPS4B, CDT1, CHMP3, CHMP4C, ZNF207, MAPRE3, SGO2, DCAF13, LOC429032, AKAP8L, SHOC1, HAUS6, VPS4A, AKAP8, TEX11, LSM14A, MAJIN, TUBGCP4, TUBGCP6,
M1AP, HAUS1, EML3, TEX14, CHAMP1, PTTG2, CENPQ, NCAPG2, LOC121107213, UHRF1, SMC4, CHMP7, CEP57, MND1, STAG2, NAIF1, RNF212, BECN1, TUBGCP5, SMC3, SYCP1, SPICE1, MAPRE2, KLHL22, PRC1,
KIF2A, KLHDC8B, NUMA1, MEI4, LOC101751348, RECQL5, RB1, RAN, PTEN, SPDL1, NCAPD3, SMC2, PSMC3IP, WASHC5, CHMP1B, ABRAXAS1, WAPL, KIF4B, CDC23, ARHGEF10, TOP3A, HORMAD2, SYCE3, KIF20B, RACGAP1,
CDCA8, MEIOC, PINX1, TOP2B, BCCIP, A0A8V0XL70, NCOR1, DMC1, MEIKIN, A0A8V0XNL9, PLK1, CEP192, TUBGCP2, HAUS3, KIF14, KIF12, HAUS2, SGO1, MZT1, INO80, KIF11, NCAPG, CHMP5, CENPI, WRAP73,
CEP63, NCAPH, C1orf146, H3-3B, MAP9, SYCE2, TPX2, CDCA9, NSL1, NCAPD2, MAP10, PRICKLE1, KIF18B, RAB11A, TERB1, TRIP13, SEH1L, NCAPH2, RRS1, HAUS8, NUSAP1, NUP62CL, CCDC36, NUF2, SUN1,
TRAPPC12, FANCD2, LOC121107214, KNTC1, LATS1, SMARCAD1, SPATA22, CUL3, MAP1S, HORMAD1
